Organism: Schizosaccharomyces pombe
Source: Gene Ontology annotations
Aspect: biological process
Evidence codes: ISO sequence orthology

Genes annotated directly (1):
- siw14 (inositol pyrophosphatase Siw14): involved in, ISO

Further genes annotated to more specific terms (1):
- aps1 (diadenosine 5',5'''-p1,p6-hexaphosphate hydrolase Aps1)

GO term: diphosphoinositol polyphosphate metabolic process
The chemical reactions and pathways involving a diphosphoinositol polyphosphate, 1,2,3,4,5,6-cyclohexanehexol with one or more diphosphate groups and multiple monophosphate groups attached.
Identifier: GO:0071543
Synonyms: diphosphoinositol polyphosphate metabolism
Parent terms: is a inositol phosphate metabolic process
Child terms with annotated genes: diphosphoinositol polyphosphate catabolic process (1)
